Transcription factor: ZBTB37 (zinc finger and BTB domain containing 37)
Species: Homo sapiens
Database: ChEA3 tissue library, urinary
Content: genes co-expressed with the factor in samples of this tissue

Co-expressed genes (300):
MGA, GDAP2, ZNF780A, ZFP14, LINS1, MBD5, ZNF736, NHLRC2, POU5F2, ZNF37A, FBXL4, ZNF81, ASH1L, ALMS1, PUS7L, ZNF37BP, MCM9, THADA, ICE2, PGAP1, SFT2D2, ANGEL2, TIGD1, ZNF780B, ZNF224,
TBCK, SYDE2, ZNF292, REV3L, USP34, CLASP2, RC3H1, POFUT3, GK5, ATAD2B, ZNF264, GS1-124K5.2, CFLAR, SMG1, MAP3K2, PIK3C3, TOGARAM1, ZNF460, MON2, ZBED6, PIKFYVE, ZNF562, ZNF546, NF1, B4GALNT2,
ZNF623, ZNF621, RABGAP1L, DDHD1, NOPCHAP1, INTU, RICTOR, BIRC6, LCLAT1, UBN2, TRNT1, ZNF611, CEP350, USF3, S100PBP, HACE1, ZNF451, VPS8, RP11-453N18.1, PFN1P2, ALG10B, AFG2A, MLH3, ZNF493, ZNF141,
FRK, METTL8, VPS13B, ZNF268, OMG, TET2, ZNF772, ICA1L, ZNF429, GPATCH2L, RP11-1023L17.1, BCAS3, FSIP2, INTS6, ZNF417, BLTP1, RP11-176H8.1, CSPG4P12, POC1B, CENPC, SZT2, USP33, ZNF549, FNTA, EML6,
LCOR, ERVW-1, BAZ2B, ZNF652, KPNA5, ZNF568, RPAP2, RP11-484L7.2, ATP9B, SCART1, ZNF100, UGGT2, CPLANE1, EVI5, ELK4, PCNX1, BPTF, EFCAB3, ZNF587B, ZNF284, ZNF708, ZNF519, ZNF85, CCDC144BP, ZNF470,
KIAA1328, KMT2C, RP11-124L9.1, CCDC125, ZNF776, DENND1B, ZNF678, ZNF280D, POU2F1, FAM228B, KLHL24, INO80D, ZFYVE26, SMG1P3, SPICE1, LPP, CLHC1, ALG11, RUFY2, PLEKHM3, NKTR, SERPINA10, ZNF790, ZBTB40, ZFYVE16,
ZYG11B, ZDHHC15, PPIP5K2, EFHC1, ZNF430, ZMYM6, SCAF11, CEP192, ZFX, ZNF571, DNAJC10, ZNF808, ODF2L, ZNF585A, RP1-76C18.1, ZFP30, KANSL1L, CTD-2554C21.2, KRABD5, ALPK1, RGPD6, SMG1P1, FER, DOP1A, WDFY3,
HELB, ZNF124, USP15, KANSL1, RP11-124L9.2, RNF169, RAD51B, NOTCH2NLA, ZNF8, CYB5R4, ZNF225, ANKAR, SPATA6L, ARID2, ZNF814, VPS13D, HELZ, FAM241A, MIGA1, SPG11, ESR2, SHPRH, LCN15, AVL9, ALOX12P2,
FRYL, ZNF480, RP11-646I6.3, ZNF529, CCDC30, ARID1B, ZNF619, TBC1D32, ZNF234, SLC35A3, ADGB, ST8SIA1, REL, DLEU1, ZKSCAN1, CACNB4, ZNF471, TAS2R30, ZNF283, NEDD4, PRDM5, ZNF507, ADAM32, KYNU, ZNF426,
ZNF799, ZNF407, AKAP11, NBEAL1, HOOK3, DICER1, TASOR, MKLN1, CHD9, MYSM1, RGPD5, HEATR5B, ZMYM2, N4BP2L2, IGFL4, PEAK1, HLA-DQA1, PIAS2, NXNL2, SETD2, NPHP3, SIDT1, DCDC2B, SLFN12L, REV1,
RP11-454F8.2, ZC3H11A, CLN5, ZDHHC21, TPM3P9, ZSCAN30, PRDM7, TAS2R13, ATF7IP, TUT4, YAF2, ATG14, RP11-474L11.5, PROX2, AAK1, EFCAB6, TECRL, OLA1P3, SCAI, ZNF207, LIMD1, ZNF107, ZNF551, MYO9A, GSTO2,
RP11-386I23.1, SNX13, RGPD8, ATR, LHFPL5, HERC2P9, ARL17B, VPS13C, PPARGC1B, WDPCP, ADAMTSL3, SLC30A4, FAM151B, TRAF5, RP11-705C15.2, NBPF9, CYB5R5, UNC80, LRRC37A2, RANBP17, ZNF543, PARP8, MRTFB, STK33, ZNF321P
